hsa-miR-614
Homo sapiens, Enrichr library TargetScan microRNA 2017

Set type: predicted targets of a microRNA
Resource: http://www.targetscan.org/

Genes (379):
A2ML1, ABL2, ABLIM2, ACACB, ACLY, ACOT13, ACOT7, ACSBG1, ACSL6, ACVR2B, ADAM11, ADCY1, ADD3, AGPAT4, AKAP8, ALDH1L2, ANKLE1, ANKRD23, AP3D1, APH1B, APOLD1, ARFGAP2, ARHGAP19, ARMC5, ARRDC2,
ATG12, ATPSCKMT, ATXN3, BACH2, BBS1, BCL11B, BCL7A, BHLHE41, BLOC1S4, BRCC3, BRK1, BTBD9, BTN3A2, C19orf25, C1orf21, C2orf68, CABLES1, CACNA1C, CACNA1E, CACNB3, CALM1, CAMK2A, CAMKK1, CARD8, CAV3,
CBFA2T3, CCDC117, CCDC120, CCNF, CD1D, CD209, CD59, CD99, CDIP1, CDYL, CENPO, CEP164, CFLAR, CHD5, CLDN11, CLDN19, CLDN5, CLEC2D, CLU, CNNM4, CNOT6L, CNRIP1, COPS7A, CORO6, CPEB4,
CPPED1, CRTC3, CTNNA1, CTSV, CUEDC1, CYCS, CYP20A1, CYRIA, DAAM2, DCAF1, DCAF4, DCAF7, DCDC2, DCP2, DDX19A, DDX51, DGLUCY, DHX34, DLGAP2, DNAJC5, DOCK5, DRAXIN, DUSP9, DZIP1, ECHDC1,
EGLN1, EIF4EBP1, EIF4H, EML1, EML4, ENTREP2, EPB41L5, EPG5, ERP44, EVC, EXOC7, EXTL3, FAM174B, FAM184B, FAM220A, FAM76A, FBLN1, FBXO21, FBXO25, FBXO30, FECH, FLT4, FOXD1, FYCO1, FZD4,
GABRA1, GABRD, GALNT11, GAS7, GATD3, GGA2, GLI3, GLTP, GNA13, GNG7, GNPAT, GPCPD1, GRAMD2B, GRB2, GRM5, GRPEL2, GTPBP6, GYPA, HCAR3, HEG1, HEXA, HMX1, HOOK2, HOOK3, HOXA3,
HSBP1, HTR7, HTT, IBA57, ICMT, IFNAR1, IGF2BP2, IL16, INA, INCA1, ING3, IPCEF1, IQSEC1, IREB2, KATNAL1, KCNE1, KIAA0930, KIAA1586, KIAA1671, KIAA1755, KIDINS220, KIF1B, KIF24, KLF10, KLF13,
KLHDC10, KPNA1, KPNB1, LRPPRC, LRRC27, LRRC8A, LSM11, LY9, LYRM7, MADD, MAFG, MAN2A2, MAPK1IP1L, MDC1, MDM2, MEF2C, MEX3A, MGA, MID1IP1, MIEF2, MISO1, MLEC, MLH3, MTHFR, MTMR10,
MTMR3, MUC15, MUC21, MVB12A, MYO1H, MYO5A, MYOCD, MYOM2, NBEA, NBPF4, NCAM1, NCBP3, NCS1, NDUFC2, NEURL1B, NEUROD2, NF2, NFATC4, NFKBIB, NIT1, NKAPD1, NLRC5, NLRP8, NOCT, NOL10,
NPEPPS, NPLOC4, NRG2, NTM, NTRK2, NUP50, NUP98, NYX, OAS2, OBSL1, ORAI2, OSBPL2, OSR1, P2RX2, PAGR1, PAPOLB, PAQR4, PBOV1, PCDH11X, PDCD1, PDE10A, PDE11A, PDLIM3, PER1, PGP,
PHACTR4, PIP5K1C, PITPNM3, PKD1, PLAAT4, PLCB1, PLEKHA7, PLEKHG4B, PLEKHM3, PLK3, PMAIP1, PMM2, PNMA8A, PPM1A, PPP1R1B, PPP1R3B, PPP3R1, PRKN, PROCR, PSMD13, PTGR3, PTPN14, PURA, PXMP4, QKI,
RAB3GAP1, RAB40B, RBBP4, REXO4, RHOT1, RHOT2, RND2, RND3, RNF26, RPA2, RPP30, RTN2, RTP1, SBNO1, SCARA3, SCGB2A1, SCRT2, SDR16C5, SECISBP2, SEZ6L, SFMBT2, SGPL1, SGTA, SHC3, SHE,
SHISA9, SHISAL1, SHOX, SHROOM4, SLC10A7, SLC16A9, SLC28A1, SLC6A1, SLC6A17, SLCO3A1, SLFN13, SMOC1, SMPD4, SMU1, SNRK, SNX8, SOCS5, SOX11, SPRY3, SRGAP1, SSTR1, STBD1, SYNGR1, SYNPO, SYT7,
TAF8, TASOR, TBX3, TCEANC2, TCF4, TCP10L2, TCP10L3, TEAD1, TECPR2, TECRL, TEX101, THBS1, TIFA, TIPIN, TMEM132B, TMEM132C, TMEM168, TMEM242, TMEM25, TMEM39A, TMPRSS13, TNIK, TNRC6C, TOMM20, TRIM17,
TRIM25, TRMT9B, TSEN34, TUT7, UBIAD1, UCK1, UFSP2, UHRF1, URB1, UTP20, VDR, VGLL3, VPS11, WDR20, WDTC1, XG, XKR4, XKR5, YWHAG, ZBTB14, ZC3H4, ZKSCAN5, ZNF317, ZNF346, ZNF425,
ZNF445, ZNF618, ZNF865, ZNFX1
